protein targeting to peroxisome
Homo sapiens, Harmonizome dataset GO Biological Process Annotations 2015

The process of directing proteins towards the peroxisome, usually using signals contained within the protein. (Gene Ontology, GO_0006625)

Link: http://amigo.geneontology.org/amigo/term/GO:0006625
Set type: biological process

Genes (16):
LONP2, PEX1, PEX10, PEX12, PEX14, PEX16, PEX19, PEX2, PEX26, PEX3, PEX5, PEX5L, PEX6, PEX7, RAB8B, ZFAND6
